Organism: Homo sapiens
Source: ChEA3, GTEx co-expression library
Content: the 300 genes whose expression follows the factor's most closely across GTEx samples

Co-expressed genes (300):
RAB3GAP2, CASP8AP2, LNPEP, WDFY1, MDFIC, PIK3CA, ZC3H7A, POLK, UVRAG, MEOX2, CTDSPL2, ZXDA, CWC22, MBNL1, BLOC1S5, RFTN1, ZC3H12C, ATF1, SP3, EBF1, RIC1, GABPA, ARHGAP17, EEA1, ZNF383,
RBM27, SCAF11, NCOA3, MCPH1, CDKAL1, STAG1, ADPRH, STAG2, ALG10B, POLA1, ZCCHC4, SWAP70, WASHC4, KRR1, NUP153, ANAPC10, ALKBH8, ZNF84, LATS1, EBF3, CDC73, CWF19L2, HYCC1, RB1, CDC27,
DEK, ZNF148, NEDD1, ZNF17, RIF1, SMG1P1, ABCB10, RO60, ZNF644, ZNF654, ZBTB1, UACA, SMNDC1, PDCD1LG2, PRIMPOL, PHC3, RFX3-DT, ZNF26, SEC24B, PHIP, ZEB1-AS1, KLHL28, ZNF322, BCL2, CEP57L1,
LINC01058, RECQL, CEP68, LINC00630, FOXJ3, UBL7-DT, SLC16A1-AS1, BICRAL, TAS2R20, ZNF805, NPAT, SRFBP1, CREB1, UBR5, PPIG, UBXN2A, PRPF18, EBF2, RALGAPA1P1, SMG1P3, RBL1, METTL25, ABRAXAS1, ANO6, WDR89,
ZNF548, ENTPD1-AS1, ALG10, DDX59, TTC21B, ATRX, ANKRD33B, METTL15, PRRX1, CHD9, TANK, ERCC6L2, LINC02202, EPC1, MTDH, AFG2A, SHPRH, ANAPC1, BNIP2, SYNE3, SDE2, MRE11, SLC25A32, PLEKHA8P1, ZNF619,
TTC33, ERAP1, ZCCHC7, KLHL20, TET1, PPP2R5E, DSCC1, ZNF292, HIVEP1, ZNF567-DT, GEMIN2, TAS2R31, ZNF501, MAML2, TMEM131L, FBXL4, UBA2, XRN1, TTF1, SLC7A6OS, PBRM1, RPA1, POT1, MEF2A, RFXAP,
USP18, VRK2, NFATC1, NUP54, NFKB1, PAK2, CD40, GEMIN5, FBXO48, NIN, SMAD1, ZNF850, CD70, DDA1, KBTBD2, CLPTM1, ROCK1, HMGN3-AS1, SMG1P5, ZNF699, WDPCP, NT5C3A, SLFN5, HOXB-AS1, FOXN2,
CSNK1G3, ZNF670-ZNF695, IFIH1, CAVIN1, ARHGAP31-AS1, CTCF, ZNF513, PATL1, AIDA, LAMC1-AS1, ARHGAP42, TMSB4X, PTPA, SHOC2, ENTPD1, AP4E1, RNF111, MYNN, FAM133B, CD80, TNFRSF8, SH3KBP1, CEP120, HMOX2, OTUD6B,
MED1, VPS13C, GUSBP2, ANXA6, SOCS4, COPS2, SCAF8, ZNF136, SP4, PPP1R16A, MNAT1, LCORL, HAUS2, WDR70, SLAMF1, ZNF227, EPN1, LHFPL6, ZNF852, UPF2, IQCE, ZBTB2, ALMS1-IT1, GARRE1, ARHGAP29,
FANCB, MED6, NOC3L, AP1B1, LY75, ZNF460, KCTD12, ZNF45, PAXIP1-AS2, RICTOR, ZZZ3, ECM2, ICE2, EPC2, SRSF10, MSH3, TIMM23B, SHOX2, DNAJC13, HOXC9, HOXC-AS1, OLFML1, LIMD1, NCK1, ARNT,
RC3H2, ZNF791, SLIT3, WDR36, CRIM1, U2SURP, PDGFRL, DOCK11, COPZ2, PCGF6, LSM14A, NUDCD1, HTR1F, ZNF484, ALG11, ZNF283, UTP23, CBFB, CENPQ, FAM241A, ATXN3, PIBF1, CNOT4, RBPJ, TGS1,
MIR3142HG, MKLN1, TCEA1, ZNF573, DSE, RAP1B, CCDC50, SSPN, ALKBH1, CCDC59, SP100, EIF2AK2, ATP11C, MIGA2, PRDX5, PHF3, ERCC8, PDS5B, RUMY1, INTS2, TAF1A, ZNF891, FAM185A, MALT1, ZNF724

Transcription factor: NR3C1 (nuclear receptor subfamily 3 group C member 1)
